Organism: Homo sapiens
Source: Harmonizome dataset GO Biological Process Annotations 2023
Set type: biological process
Association: gene-biological process associations from curated gene annotations
Measurement: association by literature curation

Genes (8):
- DCHS1 (dachsous cadherin-related 1)
- FLRT3 (fibronectin leucine rich transmembrane protein 3)
- FOLR1 (folate receptor alpha)
- NOTCH1 (notch receptor 1)
- PDGFRB (platelet derived growth factor receptor beta)
- PITX2 (paired like homeodomain 2)
- SNAI2 (snail family transcriptional repressor 2)
- TBX5 (T-box transcription factor 5)

Gene set: cell migration involved in heart development
The orderly movement of a cell from one site to another that will contribute to the progression of the heart over time, from its initial formation, to the mature organ. (Gene Ontology, GO_0060973)
Link: http://amigo.geneontology.org/amigo/term/GO_0060973
